Organism: Homo sapiens
Source: miEAA, miRPathDB GO Biological process mature

microRNAs (97):
hsa-let-7c-5p, hsa-let-7g-3p, hsa-miR-1-3p, hsa-miR-100-5p, hsa-miR-101-3p, hsa-miR-106a-5p, hsa-miR-1181, hsa-miR-124-3p, hsa-miR-1255a, hsa-miR-1255b-5p, hsa-miR-125a-5p, hsa-miR-125b-5p, hsa-miR-126-3p, hsa-miR-128-3p, hsa-miR-129-1-3p, hsa-miR-130a-3p, hsa-miR-130b-3p, hsa-miR-133a-3p, hsa-miR-133b, hsa-miR-1343-5p, hsa-miR-138-5p, hsa-miR-139-5p, hsa-miR-140-5p, hsa-miR-141-3p, hsa-miR-142-3p,
hsa-miR-144-3p, hsa-miR-145-5p, hsa-miR-146a-5p, hsa-miR-148a-3p, hsa-miR-152-3p, hsa-miR-155-5p, hsa-miR-15a-5p, hsa-miR-15b-5p, hsa-miR-16-5p, hsa-miR-181a-5p, hsa-miR-182-5p, hsa-miR-183-5p, hsa-miR-184, hsa-miR-185-5p, hsa-miR-18a-5p, hsa-miR-195-5p, hsa-miR-196b-5p, hsa-miR-199a-3p, hsa-miR-199a-5p, hsa-miR-19a-3p, hsa-miR-19b-3p, hsa-miR-200a-3p, hsa-miR-200b-3p, hsa-miR-200c-3p, hsa-miR-203a-3p,
hsa-miR-204-5p, hsa-miR-205-5p, hsa-miR-206, hsa-miR-21-5p, hsa-miR-214-3p, hsa-miR-218-5p, hsa-miR-22-3p, hsa-miR-223-3p, hsa-miR-224-5p, hsa-miR-24-3p, hsa-miR-26a-5p, hsa-miR-27a-3p, hsa-miR-27b-3p, hsa-miR-29a-3p, hsa-miR-29b-3p, hsa-miR-30a-5p, hsa-miR-3191-5p, hsa-miR-323a-3p, hsa-miR-34a-3p, hsa-miR-34a-5p, hsa-miR-34c-5p, hsa-miR-376c-3p, hsa-miR-378a-3p, hsa-miR-423-3p, hsa-miR-424-5p,
hsa-miR-429, hsa-miR-451a, hsa-miR-452-5p, hsa-miR-487b-3p, hsa-miR-488-5p, hsa-miR-494-3p, hsa-miR-497-5p, hsa-miR-503-5p, hsa-miR-519a-3p, hsa-miR-541-5p, hsa-miR-574-3p, hsa-miR-604, hsa-miR-6770-3p, hsa-miR-6838-5p, hsa-miR-708-5p, hsa-miR-744-5p, hsa-miR-892b, hsa-miR-9-5p, hsa-miR-92a-1-5p, hsa-miR-92a-2-5p, hsa-miR-939-5p, hsa-miR-96-5p

microRNA set: positive regulation of cellular protein metabolic process
